PMC8767007-Table 1.XLSX-DOWN CVD-GSE67492
Homo sapiens, Enrichr library Rummagene signatures

Study: PMC8767007, GSE67492
Set type: gene sets mined from supplementary tables of open-access papers
Resource: https://rummagene.com/

Labelled down (17):
OXA1L RPS26 ODC1 RPS26P11 EIF3F YWHAQ RAB6D CANX SCRN1 GFPT1 RAB6C EIF4B SLFN5 RAB6A MTPN DCBLD2 MYOF
